Organism: Homo sapiens
Source: MSigDB 2026.2.Hs, Human Phenotype Ontology

Members (7):
PAX6, PAX2, PPIB, OPA1, HMX1, TMEM237, DNM1L

Gene list: HP_MORNING_GLORY_ANOMALY
Morning glory anomaly. An abnormality of the optic nerve in which the optic nerve is large and funneled and displays a conical excavation of the optic disc. The optic disc appears dysplastic. []
Exact source: HP:0025514
